Organism: Homo sapiens
Source: ChEA3 tissue library, all tissues
Content: genes co-expressed with the factor in samples of this tissue

Co-expressed genes (300):
PTBP2 ZNF286B ENAH NR6A1 CXADR MORF4L1 ETNK1 PAFAH1B2 HNRNPH1 DNA2 TRIM59 NDUFA9P1 AEBP2 SRSF6 LSM12 ANKRD10 DCLRE1C C6orf62 DCAF16 EIF4E RO60 TMEM33 BAG4 ANP32E SRSF3
C18orf54 SET MAPK1IP1L SOX11 WNK3 SAR1A ZIC2 CNOT9 ZNF121 NAA15 ELOVL6 AASS ZNF561 ZNF124 IDH1 BTF3L4 DCUN1D4 CTC-359D24.3 MMS22L DPYSL2 SLC39A10 NHSL1 NUP155 RRP15 CBX5
SRP9 SUGT1 HELLS TBL1XR1 SKIL CSNK1A1 TLK1 SLC25A6P3 MRPL42 FOXN2 ARID2 WTAP TMEM41B ADNP MIR1915HG RP11-490K7.4 LDHB CEP95 GTF2E1 SLC30A7 THUMPD1 SRSF10 DCP2 TRA2A EIF2S3
SOX4 SINHCAF PSMB5 PPP1CB VSIG10 CTD-2542C24.14 TCF7L2 NCOA2 DTL TMTC3 CCND2 RBBP4 ZNF85 SUMO1 CASP2 DNMT3A OCLN IGDCC4 SKIDA1 AGO1 ZNF721 RP4-635E18.9 ARRDC3 UBE2G1 CALM2
ORC3 CAPZA1 TAF1B LIX1 PDS5B ARF6 RPL17P40 ZNF146 MARCKS ATRX ZNF814 BCAT1 CACUL1 HDAC2 DNAJA2 TP53BP1 SBNO1 CSRP2 TERF1 RANBP17 DCUN1D1 CHP1 SMARCAD1 ZNF518B FAM117B
FAM171B BEND3 SRGAP2B HMGB1 NFIA SEMA3A SGPL1 ACAT2 KPNA2 THRAP3 BARD1 USP22 NUP107 CCDC138 LRRC37BP1 CDC7 ACVR2A AC022182.2 PSMD11 CCNC CBR4 SLX4IP PRDX3 ZFP42 ZNF93
SKA2 MIER1 PSMA3 RP11-678L1.1 CRIPTO3 PABPC1P11 CNTNAP2 XRCC5 CRIPTO ILF2 LCLAT1 MAP1B CTD-2301A4.3 IPO5P1 TSPAN6 ZNF253 FOXG1 SNRPN PHIP FANCL NUP54 NUTF2 NAE1 SHISA2 ZNF714
EFNA5 TET1 H2AZ1 ZNF486 PAPSS1 SERINC5 RBMX RP11-611O2.3 SKP1 TIA1 STRN3 FAM76A EIF4EP2 BNIP3P17 ZCCHC10 MTF2 RPL35AP23 KIF15 ADD2 ING3 FKBP3 LRRC49 NUP50 USP44 ZNF675
FZD3 HMGB3 MTPAP PARPBP ZNF195 PPAT ARL17B EIF2S1 BNIP3P40 IAH1 BIRC5 UBE2N ZNF883 FDFT1 RAP2C L1TD1 COPS4 GPR22 CSTF1 BZW1 AL365202.1 ADH5 KIAA1586 SRGAP2C PGM3
TNPO1P1 ZNF738 DCAF13 N4BP2 AC011406.2 NASP C17orf75 RP11-428G5.7 RCHY1 FANCD2 EPHA4 UBE2V2 NANOG TMX1 FERRY3 DDX10 CHD7 EAF1 MAK16 MMP16 C3orf70 STMN1 RP11-113D6.10 RP3-363L9.1 HNRNPR
CNMD HAUS1 TMEM256P2 PSMC6 CA14 QTRT2 MORF4L2 NUP43 GAN DERL2 COPS8 FNBP1L VN1R81P CSE1L SLC22A25 GPBP1 GNAI3 LCOR PGAP1 YWHAE TMEM177 ZNF451 DCUN1D2 TOR1AIP2 TSPYL1
HNRNPA3P11 HIBCH MAD2L1 G3BP1 KLHL28 SOX5 KPNA6 ZNF544 ZNF625 DNAJC16 TRMT10A TSACC ANKRD40 RP1-76C18.1 TRIM45 PARD6B MARCHF6 UBE2W CSNK2A1 PDHB PPP6R3 TMEM209 RUNX1T1 BORA FOXL2NB

Transcription factor: ZNF286A (zinc finger protein 286A)
